Sylvisorex johnstoni: curated Gene Ontology annotations
Source: UniProt-GOA
Evidence codes: ISS sequence or structural similarity

NADH dehydrogenase (ubiquinone) activity (molecular function, GO:0008137)
- MT-ND2 (NADH-ubiquinone oxidoreductase chain 2): enables, ISS

mitochondrial electron transport, NADH to ubiquinone (biological process, GO:0006120)
- MT-ND2: involved in, ISS

mitochondrial respiratory chain complex I assembly (biological process, GO:0032981)
- MT-ND2: involved in, ISS

mitochondrial inner membrane (cellular component, GO:0005743)
- MT-ND2: located in, ISS
